# Pbx1

Organism: Mus musculus
Source: miEAA, NPInter mature

microRNAs (2):
- mmu-miR-582-3p
- mmu-miR-880-3p
